GO term: sphingosine biosynthetic process
Species: Candidozyma auris
Database: Gene Ontology annotations
Description: The chemical reactions and pathways resulting in the formation of sphingosine (sphing-4-enine), trans-D-erytho-2-amino-octadec-4-ene-1,3-diol, a long chain amino diol sphingoid base that occurs in most sphingolipids in animal tissues.
Identifier: GO:0046512
Synonyms: sphingosine anabolism; sphingosine biosynthesis; sphingosine formation; sphingosine synthesis
Parent terms: is a sphingosine metabolic process; is a diol biosynthetic process; is a sphingoid biosynthetic process
Aspect: biological process
Evidence codes: IEA electronic annotation

Genes annotated directly (1):
- B9J08_000787: acts upstream of or within, IEA
